Organism: Schizosaccharomyces pombe
Source: Gene Ontology annotations
Aspect: molecular function
Evidence codes: IBA biological aspect of ancestor; IEA electronic annotation

Genes annotated directly (1):
- pyr1: enables, IEA; IBA

GO term: pyruvate carboxylase activity
Catalysis of the reaction: ATP + bicarbonate + pyruvate = ADP + 2 H+ + oxaloacetate + phosphate.
Identifier: GO:0004736
Parent terms: is a ligase activity, forming carbon-carbon bonds
